# nucleotide metabolic process

Organism: Homo sapiens
Source: Harmonizome dataset GO Biological Process Annotations 2023
Set type: biological process
Association: gene-biological process associations from curated gene annotations
Measurement: association by literature curation

The chemical reactions and pathways involving a nucleotide, a nucleoside that is esterified with (ortho)phosphate or an oligophosphate at any hydroxyl group on the glycose moiety; may be mono-, di- or triphosphate; this definition includes cyclic nucleotides (nucleoside cyclic phosphates). (Gene Ontology, GO_0009117)

Genes (13):
- ME1 (malic enzyme 1)
- FHIT (fragile histidine triad diadenosine triphosphatase)
- NUDT5 (nudix hydrolase 5)
- PNP (purine nucleoside phosphorylase)
- CTPS2 (CTP synthase 2)
- NMNAT2 (nicotinamide nucleotide adenylyltransferase 2)
- GUK1 (guanylate kinase 1)
- DCK (deoxycytidine kinase)
- ENPP3 (ectonucleotide pyrophosphatase/phosphodiesterase 3)
- REXO2 (RNA exonuclease 2)
- NMNAT3 (nicotinamide nucleotide adenylyltransferase 3)
- PARK7 (Parkinsonism associated deglycase)
- NMNAT1 (nicotinamide nucleotide adenylyltransferase 1)

Link: http://amigo.geneontology.org/amigo/term/GO_0009117
